Organism: Homo sapiens
Source: DIANA-TarBase v9 (part 4 of 5)

Targets supported by HITS-CLIP, RNA-Seq, qCLASH (22):
SAPCD2, LIF, SPAG7, JUND, YIF1B, DIXDC1, KIAA2013, KCMF1, ENTPD7, POLR3B, FAM43A, LRCH4, PPIL1, AK4, DUS4L-BCAP29, ASPNAT, H3C13, LRIG1, SH3BGRL2, CNOT11, HIRA, YIPF2

Targets supported by HITS-CLIP, pSILAC (33):
- ANKLE2 (ankyrin repeat and LEM domain containing 2)
- LY6K (lymphocyte antigen 6 family member K)
- PSMC2 (proteasome 26S subunit, ATPase 2)
- SLC38A5 (solute carrier family 38 member 5)
- SPOUT1 (SPOUT domain containing methyltransferase 1)
- CDC123 (cell division cycle 123)
- DNAJC15 (DnaJ heat shock protein family (Hsp40) member C15)
- TIMM13 (translocase of inner mitochondrial membrane 13)
- AFG2A (AAA ATPase AFG2A)
- DNAJC1 (DnaJ heat shock protein family (Hsp40) member C1)
- RPL21 (ribosomal protein L21)
- GFM1 (G elongation factor mitochondrial 1)
- RPSA (ribosomal protein SA)
- MERTK (MER proto-oncogene, tyrosine kinase)
- TTC1 (tetratricopeptide repeat domain 1)
- PRNP (prion protein (Kanno blood group))
- RRP12 (ribosomal RNA processing 12 homolog)
- MRPL10 (mitochondrial ribosomal protein L10)
- WDR45 (WD repeat domain 45)
- EIF3E (eukaryotic translation initiation factor 3 subunit E)
- EARS2 (glutamyl-tRNA synthetase 2, mitochondrial)
- PDF (peptide deformylase, mitochondrial)
- SACM1L (SAC1 like phosphatidylinositide phosphatase)
- DTD1 (D-aminoacyl-tRNA deacylase 1)
- NTHL1 (nth like DNA glycosylase 1)
- CAMK2G (calcium/calmodulin dependent protein kinase II gamma)
- ZC3H11A (zinc finger CCCH-type containing 11A)
- EIF2A (eukaryotic translation initiation factor 2A)
- DDX31 (DEAD-box helicase 31)
- TPT1 (tumor protein, translationally-controlled 1)
- KIDINS220 (kinase D interacting substrate 220)
- RPL31 (ribosomal protein L31)
- IARS1 (isoleucyl-tRNA synthetase 1)

Targets supported by HITS-CLIP, pSILAC, qCLASH (17):
- AHCYL1 (adenosylhomocysteinase like 1)
- COA7 (cytochrome c oxidase assembly factor 7)
- DMAP1 (DNA methyltransferase 1 associated protein 1)
- DMD (dystrophin)
- ECPAS (Ecm29 proteasome adaptor and scaffold)
- EIF1 (eukaryotic translation initiation factor 1)
- LMO7 (LIM domain 7)
- MTOR (mechanistic target of rapamycin kinase)
- NOP53 (NOP53 ribosome biogenesis factor)
- POLDIP2 (DNA polymerase delta interacting protein 2)
- PYGB (glycogen phosphorylase B)
- RBMS3 (RNA binding motif single stranded interacting protein 3)
- SRP68 (signal recognition particle 68)
- STRAP (serine/threonine kinase receptor associated protein)
- UXT (ubiquitously expressed prefoldin like chaperone)
- WDR3 (WD repeat domain 3)
- YBX1 (Y-box binding protein 1)

Targets supported by HITS-CLIP, qCLASH (376):
ABHD14A-ACY1, ABHD16A, ACAA2, ACAT2, ADAMTS12, AGL, ANKHD1, ANKRD33B, ANKRD36C, ANKRD44, ANKS1A, ANO3, AP5Z1, APRT, ARFGAP2, ARFGAP3, ARHGAP26, ARHGAP42, ARHGEF11, ARID4A, ARID4B, ARL4A, ARMC8, ASB13, ASXL1,
ATM, ATP6V1G2-DDX39B, ATP8A1, B3GALNT2, B4GAT1, BCAS3, BCL11B, BDNF, BICC1, BOLA3, BOP1, BRD1, BRI3BP, BRWD3, C6orf120, CCDC93, CCNC, CD24, CDCA7L, CDH1, CDIN1, CDK11B, CDS1, CEP76, CHIC1,
CHMP3, CHSY3, CLPTM1, CLPTM1L, COIL, CORO1B, COX8A, CPSF1, CPT2, CRELD2, CSTPP1, CTAGE8, CTC1, CTDNEP1, CTDSP2, DBT, DCAF6, DCP1A, DDHD1, DDX19A, DDX20, DGAT1, DGKE, DGKH, DIS3,
DIS3L, DLG1, DNAJC10, DNAJC3, DNM2, DNM3, DOCK10, DPY19L1, DTX4, DYNC1LI2, DYSF, DZIP1, EFR3B, EGLN1, EHD1, EHHADH, EIF2AK4, EIF2S3B, EIF4EBP2, EMC8, EMSY, ENSG00000125695, ENSG00000255439, ENSG00000256500, ENSG00000258790,
ENSG00000259522, ENSG00000259529, ENSG00000260537, ENSG00000268173, ENSG00000268400, ENSG00000271741, ENSG00000284431, ENSG00000284461, ENSG00000285238, ENSG00000285779, ENSG00000285816, ENSG00000286001, ENSG00000286239, ENSG00000288564, ENSG00000289503, EPAS1, EPHB2, EPS15, ERICH1, ETV6, F8A1, FAF2, FBXL5, FBXW4, FBXW5,
FCHO2, FHOD3, FUBP3, GALNT4, GIT2, GLB1, GLG1, GNE, GOLM2, GPC5, GPR137B, GPR37, GPX1, GRK3, GYPC, H2AC11, H2AJ, H2BC12, H2BC17, H2BC18, H3C11, H3C14, H4C16, HACL1, HECTD4,
HEXIM1, HGSNAT, HIKESHI, HLA-DPB1, HNF4A, HNRNPUL2, IARS2, IER3IP1, IGF1, ILRUN, INPPL1, IQCJ-SCHIP1, IREB2, JOSD1, KDM1A, KLHDC10, KRR1, LDLR, LIN7A, LIPE, LMCD1, LMTK1, LPIN1, LRBA, LRP4,
LRRK2, LSM14A, LSS, MACO1, MAGI1, MAN2A1, MANEAL, MAP3K6, MAP4K2, MAP9, MCM3AP, MCPH1, METRN, MGAT4A, MGME1, MITF, MMP16, MSH3, MT3, MTHFD1, MTMR14, MYEF2, MYO5C, NBEA, NBEAL1,
NCEH1, NDFIP2, NELFB, NET1, NOM1, NOP9, NSMAF, NSUN2, NTRK3, NUDT21, NUP133, NUP155, NUP85, OBSL1, OGFOD1, OTUB2, P3H1, PACS1, PANK3, PARP14, PARVA, PCDHAC1, PCDHGC3, PCID2, PCOLCE2,
PDCD6IP, PDIA4, PDXDC1, PFKL, PIM3, PIP4K2B, PITPNB, PKP2, PLEKHG4, PLXNB1, PLXNC1, PM20D2, PPIC, PPP1R21, PPP2R2D, PPP2R5A, PPP3CB, PPP4R1, PRKAA1, PRKCI, PRKD2, PSD3, PSMC5, PSMD2, PTGFRN,
PTPN1, PWWP2B, PYCR2, RAB29, RAB40B, RAB4B-EGLN2, RALGAPA2, RASAL2, RBKS, RBM14-RBM4, RBM5, REPS1, RHOT1, RMND5A, RNASEH2B, RNF115, RNF181, RORB, RPS23, RPTOR, RRAD, RRAGC, RYR2, SCARF2, SCIN,
SEC13, SEC24B, SEC24C, SECISBP2, SELENOT, SEMA4C, SENP3-EIF4A1, SEZ6L2, SFT2D1, SGPP1, SGTB, SH3PXD2A, SHH, SHROOM2, SHROOM4, SIRT1, SIRT3, SLAIN2, SLC12A7, SLC25A24, SLC2A13, SLC40A1, SLC44A3, SLC71A2, SLCO3A1,
SMAP1, SMOC1, SND1, SNX17, SNX24, SNX27, SP2, SPAG9, SPG11, SPRING1, ST13, ST6GALNAC2, STAM, STARD13, STRN, STRN4, STX18, SUGT1, SYDE2, TAF1B, TBC1D17, TBC1D22B, TBC1D32, TBC1D8B, TBCC,
TCERG1, TF, TIGD5, TIPRL, TMEFF1, TMEM143, TMEM167A, TMEM178B, TMEM231, TMEM237, TMEM62, TMEM65, TMX2-CTNND1, TOP1, TOR3A, TRA2B, TRAPPC10, TRPC1, TSC2, TSLIG2, TSPAN15, TTC13, TTC28, TTC39B, TTLL11,
TUBA1B, TUBGCP3, TUG1, TXNRD1, TYK2, U2AF2, UBAC2, UBR1, UBR2, UBXN4, USP3, VPS16, VPS39, VPS41, WDHD1, WDR48, XPC, YARS1, YIPF1, ZBTB37, ZC3H8, ZNF181, ZNF449, ZNF608, ZSWIM6,
ZYG11B

Targets supported by Luciferase Reporter Assay, Microarrays, Western Blot (1):
TP53

Targets supported by Luciferase Reporter Assay, PAR-CLIP (1):
CHEK1

Targets supported by Luciferase Reporter Assay, PAR-CLIP, Western Blot, qPCR (1):
UNG

Targets supported by Microarrays (750):
ICAM1, TPX2, MAX, S100P, MSANTD4, SLC10A1, PTGR1, SYT2, SNX2, RWDD4, DLX3, ADGRG2, SUGCT, STN1, ARHGEF4, RPRM, DHFR, PLAAT3, ZCCHC7, ECT2, SGO2, EMC2, C12orf56, SMC2, NRG4,
XAB2, SPMAP2, RAD51B, CNOT4, IL7, BCLAF1, MARCHF4, KIF15, MEX3B, CAV3, HACD1, HYCC1, RNF208, REXO5, MFAP5, APOOL, FAR1, AQP3, CCNH, CDK20, PROC, EFNB1, KIF3A, NR4A3, ZNF41,
PROS1, COQ2, NDRG3, CD1B, CCNDBP1, TIMM8B, PNO1, UCHL3, PPM1J, TAMM41, TNFSF18, SLC39A8, LTB4R2, SPRR4, FBXO9, CTSV, SBNO2, ABCD1, ADRB2, ZBTB26, ILK, RFC2, CPM, BTBD1, ADPGK,
EVA1A, CAPN6, POLR1E, ALPL, GRPR, BBS7, SPP1, NCF2, CMBL, CENPC, PCDH10, OSTC, FAS, SFR1, MAPKAPK3, GPNMB, ZNF304, H2AC21, CDK2, ZNF510, UPF2, LSM1, SNAPC1, CXCL2, VBP1,
DHX35, FXYD5, PSEN1, MLNR, TMEM98, SGO1, RPL22L1, PRSS27, PLCXD3, TAF4B, ARSJ, TACC3, IFITM3, PRPH2, PPP1R27, STRIP2, PKD2, CAMK2D, KRABD4, REN, C19orf33, BCL10, BMP4, PTH2, H2AZ1,
H2AP, RASGRP1, ATG4C, EPGN, SLC35F2, EID3, DHRS9, MAGEC2, ARG2, TUBB6, KASH5, VIPAS39, ZNF197, INTS12, KIF24, IFI27, DLEU1, FAM194C, TMEM126B, ORC6, MIOS, ABCC2, FGF12, SDAD1, ZNF26,
GPM6A, DHRS1, ESAM, KANK4, ZFP69B, EPHA3, ZNF383, C12orf75, TMEM92, OR51I2, FANCG, ASAH2B, RIPK1, NEIL3, CSF3R, MTNAP1, IL20RB, DYNLL1, FBXO38, TCF19, HYLS1, SLC25A51, HEY2, LY6G5C, AIDA,
AGMO, CENPE, FTSJ1, UPF3B, KICS2, GSK3A, DNAAF4, TMEM230, CCDC54, PALMD, PRTFDC1, HIGD1B, ADAM19, C1orf105, MAMDC2, TAFA2, MRPL18, EOLA1, TRNT1, POLR3G, ADPRM, KRT14, ECM2, PRR15, EGLN3,
CYP4F11, MYSM1, SPATS1, IGFL1, ZNF75D, CFHR4, TPM4, CNOT3, ITIH2, CYB5R2, COL4A6, FAM186B, DAO, CEP83, MT-ND2, C5orf22, CRYBG3, CCNL1, SAMD9, API5, PNMA2, SH3BGRL3, RAD51, STK32B, FAM171A2,
CCDC15, PIERCE2, GNAT2, LACTB, IMP3, P2RX4, SAP30, GPAT3, IFIT3, MAD2L2, NXT2, WNT1, GLRB, CFAP53, HYI, TMEM267, PRSS54, MAFF, OPTC, CTRL, CD58, PIGA, SUV39H1, PCGF6, TACR2,
ARHGEF39, DCTN6, DDIAS, LSM12, CCL25, GDA, CYP26A1, NUP35, PSIP1, CYP4F12, WDR76, ZNF721, CBARP, RDX, LYSET, TMEM88, PSMD8, AHR, ZEB1, ANXA7, ZIK1, AUNIP, POC5, ZNF614, TCEAL8,
CEP128, KCTD9, SPC25, RAD54B, CFAP97, TOMM5, ZNF300, ZNF571, ABITRAM, ZNF638, MRPL36, ISG20, SEC22B, MAP1LC3B, KAZN, GLI1, WFIKKN1, EXO1, SLC7A6, TLR4, ANXA1, WDR62, XRCC2, NPIPA1, GNG5,
SLC25A46, GEMIN2, CDC25C, ASB16, NBN, FLT3, SLC25A12, MFAP4, STS, SKA1, SLC22A1, SENP6, DENND5B, ANTXR2, S100A11, SMIM15, EME2, SRRM5, DRAP1, UEVLD, CXCL3, CLK1, IFNE, ZNF726, MTX2,
SULT1E1, MID1IP1, GLP2R, IGFBP1, SLCO1B3, BEST2, CXCL8, INIP, DYRK3, SULT1B1, ZNF354B, FCMR, PLEK2, TROAP, TMEM37, GPX3, MEOX1, EYA1, CCL11, MFGE8, DLGAP5, TRIM27, DCST1, NDUFA12, ZNF624,
CD19, ARL13B, HDGFL3, BOK, NT5C, HSPA6, DDX55, EMILIN3, RIMS1, SLC71A3P, MORN5, MSLN, TRMT11, PTTG1, PPP1R1C, ZNF486, DUSP10, PBK, DARS2, NME8, SSB, SERTAD3, COL14A1, DBF4B, LRRC4C,
CFAP61, LAMP3, STATH, RBAK, SPATA46, PTGES, FAM120AOS, PKIB, ZBTB2, RHNO1, CCDC82, ABHD17C, MAD2L1, SLC2A8, RPF2, CEP290, CDK2AP2, SCFD1, CCK, ZDBF2, CAPSL, IPO13, RESF1, CYP39A1, EGR2,
BRCA2, ZNF615, FRMD3, RRAS, CGGBP1, H4C1, RFX2, CAPN7, FAP, MAT2B, TEK, NGF, GABRG1, CITED4, AKR1C2, GAS2L2, TMEM156, DOCK11, PIGP, CDKN2B, FZD1, PRIM1, EDN1, LSM2, ACTG2,
ERCC6L, MIS18A, ELAPOR2, NIFK, IL1A, NFKBID, ADCY8, ACAD8, TMEM165, SLC31A2, LYPD1, IL24, SNAPC2, CD36, CDKN3, DPY30, TOMM22, SLITRK6, CREB3, MED6, PGGT1B, TJP2, SCG5, PRR16, OASL,
CCNA1, STPG3, TSPAN8, TRIM6, CRADD, UPRT, POLE2, BCLAF3, ANXA3, KLHL4, VEGFC, THUMPD2, AP5S1, FIGNL1, UBXN8, OTOR, POLR2J, MALT1, LETM2, ELP4, ZNF718, ELP5, GEM, CDKN2C, ZNF365,
DKK1, CGN, MYL7, PRPF4, EEIG2, KAT5, NOSTRIN, RBBP8, PTS, PNMA1, MAP2K2, NRBF2, ZWILCH, SGCE, PIBF1, NSRP1, GPM6B, GNG11, TUT7, SLC35A5, FOXC2, H3C7, CDK7, INSL4, PIMREG,
IFNB1, DDX60L, TNFAIP6, MS4A12, BBS12, C1S, ACTR3C, ABHD11, IFITM2, FAM133A, NDC80, CHST4, PRB1, GABARAPL2, SETD9, OTUD6B, GRB14, ADAM12, RNF113A, GDAP1, FUT8, GIN1, ARHGAP11A, COPS8, ZIC5,
SLC25A20, CRYZ, CDX4, HAUS6, OBP2B, S100A6, FASTKD3, LDAF1, COBLL1, EMILIN1, CDH10, KIFC2, ZFYVE28, ANGPTL4, ORC1, LOXL1, CDH18, DSC3, CD163L1, TRIM7, GCNA, MT1X, PIERCE1, CSNK2B, CXCR4,
IRF2, SEPTIN12, BCAP29, ABHD15, LINS1, PLGRKT, CFL1, TLX3, ENSG00000159239, PDZD2, RGS4, DNAAF2, ZDHHC2, DIAPH3, LGALS8, SEMA3E, HAUS8, TATDN1, GSX2, DSCR4, LYL1, PPDPF, SH3KBP1, CUTC, FLRT3,
PLS1, RAB27B, SNRNP25, NAPSA, FLI1, SPC24, DAGLB, SLC6A15, NAV3, TPM1, CNTNAP3, MT1HL1, CHCHD10, MARS2, SREK1IP1, MRPL34, MS4A8, C5orf46, ACBD7, NCBP1, HOXC10, TAGLN, CDCA3, FEN1, TAL2,
GAS2L3, ZNF420, RNLS, KLK4, NTNG1, MTERF1, FIRRM, RPS6KL1, GNG2, S100A10, AOAH, SEPHS1, OSBP2, ANKRD2, GJB5, MSRB3, SCYL2, GNPDA2, IFIT1, MRPS33, ARL6, LAIR2, ETHE1, MCCC2, RALB,
CLIC3, ALKBH8, HECTD3, RNF144A, HTR1B, BET1, MX2, FES, PNMA6A, RAD54L, LCN2, LIAS, KDM1B, ZNF492, ZNF438, GLRX, TMEM151A, H3C8, CLK4, CUZD1, UQCC4, PTMS, DMAC1, CLEC4G, AMTN,
MORN2, ZNF260, MND1, YES1, HNRNPH1, MAGEA1, RPGR, C9orf43, RPP38, TNNC1, ZNF354A, BBLN, RIGI, ZWINT, TAF1A, GLIPR1, MPV17L2, IL32, ZUP1, GLIPR2, SKA3, SPIN3, NEK1, NEDD9, OAT,
RIPOR1, MT1H, DSN1, SAR1A, ADH1C, CTXN1, PPIL3, CATSPER1, CPNE8, PDZD11, PLPP4, LEO1, ZNF585A, PSMC6, POLM, OST4, SLC9A3-OT1, GAB1, BAG1, NPC2, ATG5, NPHS2, TBC1D5, SRFBP1, ADD2,
SMR3B, PI3, TOX, TPD52L1, SCARA3, CLIC2, GON7, CORT, ESF1, APOBEC3B, GPR15, ZFP37, SH3RF2, ELOVL2, RBM48, STIL, CENPA, RNASEH1, CRYAB, SHLD2, BBOF1, FRMD5, ERI1, SMIM22, ZNF146,
ACSM3, TBC1D8, CYP3A7, CALCOCO1, CYSRT1, PGCKA1, ZFAND1, SASH3, CLEC1A, FKTN, UBE2M, ORMDL2, TBC1D12, ZNF195, HASPIN, CHRM4, ZNF85, EXOSC3, FYTTD1, TBC1D23, RNF214, APOBEC4, ZNF91, BANK1, CENPH

Targets supported by Microarrays, PAR-CLIP (201):
TVP23B, PRPF39, SMG8, CCNG2, MGST1, CDC37, SF3A1, SCAND3, NOL8, MOB1B, MAZ, DNAJB6, UBE2D3, SNHG32, CHST3, CLDND1, POLD4, RTTN, IMPA1, ARHGDIB, GM2A, IFI44, POLA2, DERL3, H2AC6,
CXCL1, ACAP3, MBNL1, PSMA1, SAR1B, SEPTIN11, TXNDC16, MPHOSPH10, TNIK, PACSIN2, RBPJ, RNF38, TARS1, SMAGP, CPNE7, ZNF317, ATN1, WFDC1, PDLIM7, ZNF12, MEGF6, COLGALT1, SPINT2, NBL1, NHERF2,
VPS26C, SOCS4, CLSPN, AADAT, PRPF40A, SCP2, NAA20, SNAPC4, ITGA3, HK2, FANCM, GTSE1, UBE2E1, CAPZA2, SH3BGRL, MYEOV, ABCF3, RBM26, INPP4B, TMEM97, FANCD2, ARF6, IL6, MAGEA11, TRAPPC1,
AP3S1, TNS4, NUF2, TMEM200A, ELMO2, RELB, KIF22, SSX2IP, CLIP1, LENG8, AKIRIN2, PLPP3, OAS1, GINS1, RNF26, LDOC1, FKRP, AK3, TAF1D, PYM1, HUS1, ERLIN1, TXLNG, OTUD4, GINS3,
AOC3, SH2B3, FLYWCH1, CEBPZOS, CRK, NCOA5, ARL6IP1, CBLN2, CYSTM1, CDK1, ANTXR1, FOXM1, GNL2, NLGN2, SHB, FGFR1OP2, NHS, RAB5A, TCEAL1, RNF111, RSRC2, COMMD10, KIF20A, RTL8A, CCNB2,
GYS1, ZNF75A, UHRF2, TPD52, SVIP, CREBZF, TMOD3, CDC42EP1, TNFAIP8, C1GALT1, FBRS, GSPT1, STOM, ABRAXAS2, RND3, CAV2, RGS2, GCNT3, ITGB1, TIGAR, LBH, RAC2, MTFR2, RYK, CENPO,
ELF3, PPP1R15A, UAP1, TMEM70, KDELR2, BSG, EZR, CASP8, SIGMAR1, SYNCRIP, ODF2, STING1, PLK4, GET3, DNAJB4, STOML2, SPRYD4, FIZ1, VDAC1, RAD18, NUDCD1, CDCA5, LIG4, CEBPG, DNAJC16,
NUS1, CAAP1, TAGLN2, FDXACB1, TG, MAPK6, TMEM60, SACK1A, NEK2, GNB2, CKS2, DCTD, RIDA, P2RY2, PAG1, PPP1R9B, PLCD3, UBE2T, PSENEN, CD274, MOSPD1, ST6GALNAC4, CCDC86, TPM2, TAB2,
PIK3C2A

Targets supported by Microarrays, PAR-CLIP, RNA-Seq (24):
CLDN12, PDP1, ANAPC13, VASP, GJB3, SLC39A10, CD70, FOSB, DDIT3, CYP1B1, PHACTR2, CCN3, SEMA4B, AP1S3, SNCG, THUMPD1, PLEKHB2, PNP, TRIM47, AREL1, TGFB1, PSMB5, ASNSD1, C2orf69

Targets supported by Microarrays, PAR-CLIP, RNA-Seq, pSILAC (6):
- ABHD10 (abhydrolase domain containing 10, depalmitoylase)
- TMEM109 (transmembrane protein 109)
- IPO4 (importin 4)
- TNFRSF12A (TNF receptor superfamily member 12A)
- SELENOI (selenoprotein I)
- GNL3L (G protein nucleolar 3 like)

Targets supported by Microarrays, PAR-CLIP, RNA-Seq, pSILAC, qCLASH (3):
- EIF5 (eukaryotic translation initiation factor 5)
- EPHA2 (EPH receptor A2)
- ERLIN2 (ER lipid raft associated 2)

Targets supported by Microarrays, PAR-CLIP, RNA-Seq, qCLASH (7):
- CA2 (carbonic anhydrase 2)
- DUS1L (dihydrouridine synthase 1 like)
- FOSL1 (FOS like 1, AP-1 transcription factor subunit)
- JUN (Jun proto-oncogene, AP-1 transcription factor subunit)
- OIP5 (Opa interacting protein 5)
- PGAP6 (post-GPI attachment to proteins 6)
- PTPA (protein phosphatase 2 phosphatase activator)

Targets supported by Microarrays, PAR-CLIP, pSILAC (7):
- AIMP1 (aminoacyl tRNA synthetase complex interacting multifunctional protein 1)
- BCCIP (BRCA2 and CDKN1A interacting protein)
- DNAJB1 (DnaJ heat shock protein family (Hsp40) member B1)
- LYAR (Ly1 antibody reactive)
- PLK1 (polo like kinase 1)
- TNFRSF10A (TNF receptor superfamily member 10a)
- ZRANB2 (zinc finger RANBP2-type containing 2)

Targets supported by Microarrays, PAR-CLIP, pSILAC, qCLASH (3):
UBE2C, B4GALT1, SLC38A2

Targets supported by Microarrays, PAR-CLIP, qCLASH (44):
- RFC3 (replication factor C subunit 3)
- SELENOS (selenoprotein S)
- ARL2BP (ARF like GTPase 2 binding protein)
- BMAL2 (basic helix-loop-helix ARNT like 2)
- SSBP3 (single stranded DNA binding protein 3)
- TK1 (thymidine kinase 1)
- FSCN1 (fascin actin-bundling protein 1)
- EXOC8 (exocyst complex component 8)
- ARL4C (ARF like GTPase 4C)
- CCNB1 (cyclin B1)
- ZSWIM4 (zinc finger SWIM-type containing 4)
- SYAP1 (synapse associated protein 1)
- APC (APC regulator of Wnt signaling pathway)
- TCF7L2 (transcription factor 7 like 2)
- ATAD5 (ATPase family AAA domain containing 5)
- NCAPH (non-SMC condensin I complex subunit H)
- IFNGR1 (interferon gamma receptor 1)
- RFK (riboflavin kinase)
- GLE1 (GLE1 RNA export mediator)
- HINT3 (histidine triad nucleotide binding protein 3)
- PTBP3 (polypyrimidine tract binding protein 3)
- MTRR (5-methyltetrahydrofolate-homocysteine methyltransferase reductase)
- UAP1L1 (UDP-N-acetylglucosamine pyrophosphorylase 1 like 1)
- MYC (MYC proto-oncogene, bHLH transcription factor)
- MAK16 (MAK16 homolog)
- GPATCH2 (G-patch domain containing 2)
- CHST7 (carbohydrate sulfotransferase 7)
- C18orf54 (chromosome 18 open reading frame 54)
- CAV1 (caveolin 1)
- SDE2 (spliceosome associated SDE2)
- UGCG (UDP-glucose ceramide glucosyltransferase)
- PATZ1 (POZ/BTB and AT hook containing zinc finger 1)
- ZFP36 (ZFP36 zinc finger CCCH-type)
- CXCL10 (C-X-C motif chemokine ligand 10)
- HJURP (Holliday junction recognition protein)
- ASPH (aspartate beta-hydroxylase)
- PCBP1 (poly(rC) binding protein 1)
- RTRAF (RNA transcription, translation and transport factor)
- APEX1 (apurinic/apyrimidinic endodeoxyribonuclease 1)
- PRC1 (protein regulator of cytokinesis 1)
- ZC3H12C (zinc finger CCCH-type containing 12C)
- KAT7 (lysine acetyltransferase 7)
- TOR1AIP1 (torsin 1A interacting protein 1)
- RPA1 (replication protein A1)

Targets supported by Microarrays, RNA-Seq (34):
AMMECR1 ATF3 ATP13A3 BCAR3 BPGM CBFB CCNG1 DYNLT3 EOLA2 ETV4 F3 FBXL13 FJX1 GPR137 KCTD5 KLF4 MAP7D2 MPHOSPH6 NAE1 NFYC NMD3 NTN4 RASSF8 RNF149 RRAS2
SLC9B2 SLCO4A1 SPDL1 SPSB1 STAMBPL1 TLR6 TMEM158 UBAC1 ZFAND2A

Targets supported by Microarrays, RNA-Seq, pSILAC (6):
VASN, RHOF, TPBG, AK6, SERPINB5, HMOX1

Targets supported by Microarrays, RNA-Seq, pSILAC, qCLASH (1):
- NOB1 (NIN1 (RPN12) binding protein 1 homolog)

Targets supported by Microarrays, RNA-Seq, qCLASH (1):
EREG

Targets supported by Microarrays, pSILAC (16):
- BCAS2 (BCAS2 pre-mRNA processing factor)
- CD44 (CD44 molecule (IN blood group))
- CDC20 (cell division cycle 20)
- CDCA8 (cell division cycle associated 8)
- CMPK1 (cytidine/uridine monophosphate kinase 1)
- EIF2B2 (eukaryotic translation initiation factor 2B subunit beta)
- GALNT3 (polypeptide N-acetylgalactosaminyltransferase 3)
- IDH3A (isocitrate dehydrogenase (NAD(+)) 3 catalytic subunit alpha)
- KIF2C (kinesin family member 2C)
- NAMPT (nicotinamide phosphoribosyltransferase)
- NOP10 (NOP10 ribonucleoprotein)
- NPR3 (natriuretic peptide receptor 3)
- PAK1IP1 (PAK1 interacting protein 1)
- PPA1 (inorganic pyrophosphatase 1)
- RABGGTB (Rab geranylgeranyltransferase subunit beta)
- UTP23 (UTP23 small subunit processome component)

Targets supported by Microarrays, pSILAC, qCLASH (3):
ABCC4, TUBB3, DDX21

Targets supported by Microarrays, qCLASH (49):
ADGRG6, PDK4, PHLDB3, ISCA1, PDE8A, TGFA, SPIRE1, DARS1, KIAA1586, PRXL2C, LONRF3, WDR1, GLRX3, RCAN1, MALL, HPGD, ABT1, FGB, PCBD1, RHEB, ULBP2, MTAP, KYNU, SRD5A1, RPUSD4,
RAB18, UFM1, HIC1, IGF2BP3, ZNF791, GAREM1, SRSF4, SH3GLB1, PIP4K2A, GPHN, TOR1B, BLOC1S4, CTSZ, MTREX, TGFB2, CHST11, TLE1, CKAP2L, RFC5, DNAJB9, SMS, SFN, H4C4, DCTN3

Targets supported by PAR-CLIP (1217):
AAGAB, AAR2, AARS2, ABCA2, ABCC1, ABHD14B, ABHD16B, ACBD5, ACE, ACOT11, ACOT6, ACOT9, ACSF3, ACTN3, ACTR1A, ACVR1, ADAM15, ADAM8, ADAMTS20, ADAMTS6, ADAT3, ADCK2, ADCY1, ADGRE2, ADGRF1,
ADIRF, ADM5, ADORA2A, ADRB1, ADSL, AEBP2, AGAP3, AGO1, AICDA, AIFM1, AIRIM, AKR1E2, AKR7A2, AKT1, AL035425.2, AL590132.1, ALAS2, ALDH3B1, ALG14, ALKBH7, ALOXE3, AMH, AMPD2, ANAPC11, ANAPC2,
ANG, ANKDD1A, ANKEF1, ANKLE1, ANO1, ANO10, ANTKMT, AOC2, AP1G2, AP1M2, AP3D1, AP3S2, AP4M1, APIP, APTX, ARAP3, ARC, ARFGAP1, ARHGAP24, ARHGAP27, ARHGEF19, ARHGEF2, ARHGEF5, ARID3A, ARID5A,
ARIH2, ARL1, ARL6IP6, ARMC1, ARMC10, ARMC6, ARMC7, ARPIN, ARRB1, ARSK, ASB8, ASF1A, ASGR1, ATAD3A, ATAD3B, ATF7, ATOX1, ATP5F1D, ATP5MC1, ATP5MC2, ATP5MJ, ATP5PB, ATXN7-1, AXIN1, AZIN1,
B2M, BAAT, BACH1, BANP, BAP1, BCOR, BICRA, BICRAL, BLCAP, BLOC1S6, BOD1, BRD2, BRD7, BRI3, BRSK1, BSCL2, BST2, BTBD2, BTC, BTLA, BTN3A3, C11orf58, C12orf76, C18orf32, C19orf48P,
C1orf35, C1orf52, C1QTNF1, C1QTNF6, C20orf96, C21orf58, C21orf91, C22orf46P, C2CD5, C2orf42, C3orf18, C5AR1, C6orf47, C8orf34, CA4, CACNA1I, CADM1, CALCRL, CALD1, CALHM3, CALML4, CAMK2N2, CAMKK2, CAMKMT, CAPG,
CAPN10, CAPN2, CAPS, CAPZB, CARD9, CARHSP1, CASP2, CASP7, CASP8AP2, CBL, CCDC102B, CCDC126, CCDC134, CCDC198, CCDC59, CCDC63, CCN1, CCR4, CCR5, CD180, CD200R1, CD276, CD2BP2, CD3E, CD4,
CD48, CD63, CD80, CD81, CD86, CDADC1, CDC50B, CDC6, CDH24, CDK10, CDK19, CDKL5, CDR2, CENPX, CEP295, CEP63, CERCAM, CERS2, CES2, CETN3, CHAC2, CHAMP1, CHCHD3, CHCHD5, CHKB,
CHMP7, CHPF2, CHRNB3, CHRNG, CIPC, CISD3, CKAP2, CLDN11, CLDN15, CLIC4, CLN6, CMAS, CMC1, CMTM1, CMYA5, CNGA2, CNIH4, CNOT12, CNST, CNTRL, COA5, COG8, COL4A3, COMMD1, COMMD7,
COPZ1, COQ10A, COQ10B, CORO2A, COX19, COX6A1, COX6C, CPO, CPTP, CR2, CRAMP1, CRAT, CREG1, CRTC2, CRY2, CS, CSNK2A2, CSNK2A3, CTBP1, CUEDC1, CUEDC2, CUL1, CWC25, CXCL16, CYB561D1,
CYB5R4, CYC1, CYFIP2, CYP1A1, CYRIB, CYTH1, DAB2IP, DACT2, DAP, DAXX, DBN1, DBNDD2, DBNL, DCAF4L1, DCLK2, DCUN1D2, DCXR, DDA1, DDO, DECR2, DEF6, DEK, DERL1, DESI2, DEXI,
DFFA, DGCR6, DGKD, DGUOK, DHDDS, DHPS, DIPK2A, DIRC1, DIS3L2, DMAC2L, DMTN, DNAAF3, DNAI7, DNAJB2, DNAJC8, DNAJC9, DNASE1, DNPEP, DNTTIP1, DPH3, DPT, DSE, DSTN, DTHD1, DUOXA2,
DUT, DYNC2I2, DYNC2LI1, DZANK1, E2F1, ECE1, EDF1, EFCAB13, EI24, EIF1AD, EIF2AK2, EIF3L, EIF4E2, ELFN2, ELOA, EML3, ENSG00000204422, ENSG00000249209, ENSG00000249590, ENSG00000256100, ENSG00000258674, ENSG00000258881, ENSG00000274874, ENTPD1, ENTPD5,
EPHB6, EPHX1, EPS15L1, ERCC2, ERCC3, ERLEC1, ERP29, ESD, ETFRF1, EVA1B, EWSR1, EXD3, EXOC3, EXOC7, EXPH5, F11R, FAAP20, FADS2, FAM110A, FAM161A, FAM174B, FAM184A, FAM20C, FAM3A, FAM50A,
FAM53B, FAM53C, FAM76B, FAM81A, FARP2, FASTK, FASTKD5, FAU, FBXL17, FBXL6, FBXO10, FBXO11, FBXO2, FBXO31, FBXO33, FBXO5, FGD1, FGF18, FILIP1L, FKBP11, FKBP1C, FLVCR2, FMC1, FMNL2, FOXP1,
FOXP4, FOXRED2, FRAS1, FREM3, FRG1, FRK, FTCDNL1, FUCA2, FUNDC2, FYCO1, FZD10, FZD2, FZD7, G6PD, GABRD, GABRQ, GAL3ST1, GALNT5, GALNTL6, GAPDH, GAPVD1, GAR1, GAS6, GATA2, GCH1,
GCHFR, GCLC, GDF15, GDF6, GDPD3, GFI1, GFRA1, GGA1, GINM1, GIPC1, GJA3, GJC1, GLA, GLB1L2, GLI2, GLYCTK, GMEB2, GNAZ, GOSR2, GPC1, GPR107, GPR84, GPSM2, GPX8, GREM2,
GRN, GSDMD, GTF2E1, GTF2F1, GTF2H1, GTPBP2, GTPBP6, GUCA1B, GXYLT1, H2AC13, H2AC17, H2AC20, H3-5, H3C12, HAMP, HAS3, HAUS5, HBE1, HCFC1R1, HCN4, HDGF, HES2, HHEX, HINT1, HIST1H3B,
HLA-DMA, HLA-DQA1, HLA-G, HMGCR, HNF4G, HNRNPA0, HNRNPAB, HNRNPCL3, HNRNPH3, HNRNPU, HOMER2, HOXA10, HOXB13, HOXB5, HOXB7, HOXC13, HOXC8, HOXD13, HPCAL1, HS3ST1, HSPE1, HTR6, IDH1, IFFO1, IFI44L,
IFIT5, IFNAR1, IFNGR2, IGDCC3, IGF2BP1, IL1RAPL1, IL21R, IL27RA, IL2RB, ING1, INPP5E, IP6K2, IQSEC1, IRF1, IRF4, IRF5, IRF6, IRX2, ITGB8, ITPR2, ITPRIP, JADE1, JDP2, JMJD1C, JMJD6,
JPT1, KANSL3, KAT6B, KBTBD7, KCNC4, KCNG1, KCNH2, KCNH3, KCNN1, KCNN2, KCTD13, KCTD14, KDM2B, KHDRBS1, KIAA1671, KIF26A, KL, KLB, KLC1, KLHL13, KLHL21, KLHL28, KMT2E, KMT5B, KMT5C,
KRABD2, KRI1, KRT7, KRT80, KRTCAP3, KSR1, KY, L2HGDH, LAMA3, LANCL1, LASP1, LCN10, LDHB, LENEP, LETMD1, LIMD1, LINGO1, LLGL2, LMAN2, LMNA, LMO3, LMTK3, LNPEP, LNX2, LOC128125816,
LRATD2, LRP3, LRRC3, LRRC8A, LRRC8C, LTA4H, LY9, LYPLAL1, LZTS2, MACC1, MACROD2, MAGEA4, MAGEA6, MAGEB1, MAML1, MAN1B1, MANSC4, MAP3K13, MAP3K14, MAPK12, MAPK4, MAPRE2, MARVELD2, MAST1, MBD1,
MBIP, MBP, MCAM, MCF2L, MCRS1, MCTP2, MEAF6, MEAK7, MECP2, MED16, MED19, MED21, MED31, MELTF, METTL13, METTL17, METTL21A, METTL4, METTL5, METTL6, MEX3C, MFAP3, MIB1, MICAL3, MIEF2

microRNA: hsa-miR-16-5p
